YWHAB
Homo sapiens, Enrichr library BioPlex 2017

Set type: proteins that physically interact with the named protein or belong to its complex
Resource: http://bioplex.hms.harvard.edu/

Genes (16):
KIAA0930, SAMD4A, NKD2, PRICKLE3, TESPA1, STAC, SPATA13, BRAF, SMTNL2, SAMD4B, DMTN, CGN, ENTREP1, SFN, TFEB, FAM163A
